Set: positive regulation of cellular protein metabolic process (GO:0032270)
Species: Caenorhabditis elegans
Database: WormEnrichr library GO Biological Process AutoRIF Predicted zscore
Set type: genes predicted for the term from their co-expression with genes already linked to it

Genes (200):
aat-3, abts-3, aex-3, akap-1, apa-2, arcp-1, B0198.3, bam-2, bug-1, C03H5.6, C24A8.6, camt-1, cbp-1, cdh-1, cest-19, cfi-1, che-3, ckr-2, cla-1, cls-3, cpna-5, cst-2, ctbp-1, daf-3, daf-5,
daf-8, ddr-2, dep-1, dgk-1, dgk-3, din-1, dip-2, dmsr-8, dnbp-1, dop-5, dpy-21, dyn-1, egl-10, egl-19, egl-2, egl-27, egl-30, egl-8, F10E7.9, F26F12.3, F28C1.3, F28E10.1, F32B5.7, F39C12.1, F54C8.6,
F54G2.1, fln-2, fmi-1, fmil-1, frm-3, frm-7, frm-8, gap-1, gbb-1, gei-8, gfrl-1, gogo-1, gpa-7, gpb-1, gpcp-1, grk-2, H10E21.5, hda-4, hif-1, ida-1, ilcr-1, jac-1, jip-1, jnk-1, jph-1,
K05F1.6, K09F5.6, klp-4, kpc-1, kvs-3, lad-2, ldb-1, let-526, lev-10, lin-14, lin-17, lin-2, lin-59, lrk-1, lrp-2, lst-6, M02E1.1, madd-2, magi-1, max-1, mca-3, mdt-15, mfsd-6, mgl-2, mgl-3,
mig-38, mig-39, miz-1, mpz-1, myrf-2, nca-2, ncam-1, nep-11, nhr-88, nlr-1, nrx-1, nsy-1, olrn-1, pac-1, par-1, pde-1, pdfr-1, pitp-1, plc-1, plx-1, plx-2, pry-1, ptl-1, ptp-1, ptp-3,
qui-1, R04E5.8, rbc-1, rbc-2, rbf-1, rgs-6, rhgf-1, rimb-1, rpi-2, rpm-1, sax-7, scd-1, sdc-3, sea-2, ser-3, set-16, shn-1, sipa-1, slo-1, sma-9, spc-1, sup-37, syd-1, syg-1, T04C9.1,
T28D6.4, tbc-8, ten-1, toe-4, tol-1, tom-1, tpa-1, trk-1, trp-2, tub-2, twk-2, twk-39, unc-10, unc-103, unc-104, unc-13, unc-14, unc-16, unc-18, unc-2, unc-26, unc-31, unc-33, unc-36, unc-41,
unc-44, unc-49, unc-51, unc-53, unc-7, unc-70, unc-73, unc-77, unc-79, unc-80, unc-9, vab-1, vps-50, W03G11.4, wdfy-3, Y39G10AR.11, Y43F8C.3, Y50D7A.8, Y54G2A.26, Y64G10A.7, zag-1, zfh-2, zfp-1, ZK287.1, zoo-1
